Gene set: limb joint contracture
Species: Homo sapiens
Database: Harmonizome dataset HPO Gene-Disease Associations
Description: A contrqacture (chronic loss of joint motion due to structural changes in muscle, tendons, ligaments, or skin) that prevent normal movement of one or more joints of the limbs. (Human Phenotype Ontology, HP_0003121)
Link: http://compbio.charite.de/hpoweb/showterm?id=HP:0003121
Set type: phenotype
Association: gene-phenotype associations by mapping disease genes to disease phenotypes
Measurement: association by data aggregation

Genes (208):
ABCC8 ABCD3 ABHD12 ACTA1 ACTG2 ADAMTSL2 ALG3 ALS2 ALX3 AMER1 ANTXR2 ARID1B ARX ASXL1 ATR B3GAT3 BAG3 BCOR BCR BICD2 BMP4 BPNT2 C19orf12 CANT1 CAV1
CCBE1 CCN2 CCN6 CCR6 CDC6 CDH3 CDT1 CHRNA1 CHRND CHRNG CHST3 CLCF1 CNTN1 COL11A1 COL11A2 COL12A1 COL17A1 COL2A1 COL6A1 COL6A2 COL6A3 CPT2 CRKL CRLF1 CTDP1
DAG1 DDR2 DES DHCR24 DHODH DLL3 DOK7 DPM1 DYM ECE1 ECEL1 EFNB1 EMD EMG1 ERCC1 ERCC2 ERCC5 ERCC6 ESCO2 EZH2 FAT4 FBN1 FBN2 FERMT1 FGD1
FGFR2 FGFR3 FIG4 FKRP FLNA FLVCR1 GABRD GCK GDF5 GJA1 GJB1 GJB2 GLI3 GPC3 GPC4 HES7 HLA-DRB1 HOXD13 HRAS HSPG2 IGHMBP2 IKBKG INS IRF5 ITGB4
KAT6B KCNAB2 KCNJ11 KDM5C KIAA0319L L1CAM LAMA3 LAMB3 LAMC2 LARGE1 LFNG LIFR LMBR1 LMNA MAFB MAPK1 MBTPS2 MED12 MEGF10 MESP2 MMP2 MYBPC1 MYH3 MYOT NAA10
NIPBL NLRP3 NOD2 NOG NSD1 NSUN2 OCRL ORC1 ORC4 ORC6 PAX3 PEX5 PEX7 PHF6 PHGDH PHYH PIEZO2 PIGL PIK3R2 PITX1 PLEKHG5 PLOD2 PLOD3 POR PORCN
PQBP1 PRDM16 PRG4 PSMB8 PTDSS1 PTH1R PYCR1 RAB23 RAPSN RNU4ATAC ROR2 RUNX2 SALL1 SCARF2 SELENON SEPSECS SETBP1 SH3PXD2B SHH SKI SLC16A2 SLC25A19 SLC26A2 SLC29A3 SLC35A3
SLC39A13 SMOC1 SPEG SRCAP SRD5A3 TBX15 TBX2 TBX3 TBX4 TCTN3 TFAP2A TGFBR1 TGFBR2 TMEM70 TNNI2 TNNT1 TNNT3 TP63 TPM2 TPM3 TRPS1 TRPV4 TUBB3 UBA1 UPF3B
UROS WNT5A WNT7A XYLT1 ZBTB20 ZC4H2 ZDHHC9 ZMPSTE24
